microRNA set: CSAG1
Species: Homo sapiens
Database: miEAA, NPInter mature

microRNAs (2):
- hsa-miR-93-3p
- hsa-miR-186-3p
